neuron death in response to oxidative stress (GO:0036475)
Mus musculus, miEAA, GO Annotations indirect mature

microRNAs (4):
- mmu-miR-340-5p
- mmu-miR-149-5p
- mmu-miR-26a-5p
- mmu-miR-9-5p
